platelet degranulation
Homo sapiens, Harmonizome dataset GO Biological Process Annotations 2015

The regulated exocytosis of secretory granules containing preformed mediators such as histamine and serotonin by a platelet. (Gene Ontology, GO_0002576)

Link: http://amigo.geneontology.org/amigo/term/GO:0002576
Set type: biological process

Genes (79):
A2M ABCC4 ACTN1 ACTN2 ACTN4 ALB ALDOA APOA1 APP BRPF3 CALU CAP1 CD36 CD63 CD9 CFD CFL1 CLU EGF F13A1 F5 F8 FGA FGB FGG
FLNA FN1 GAS6 HABP4 HGF HRG HSPA5 IGF1 IGF2 ITGA2B ITGB3 KNG1 LAMP2 LEFTY2 LYN MMRN1 PDGFA PDGFB PECAM1 PF4 PFN1 PLEK PLG PPBP PPIA
PROS1 PSAP SCG3 SELP SERPINA1 SERPINE1 SERPINF2 SERPING1 SOD1 SPARC SRGN STXBP1 TF TGFB1 TGFB2 TGFB3 THBS1 TIMP1 TLN1 TMSB4X TTN TUBA4A VCL VEGFA VEGFB
VEGFC VEGFD VWF WDR1
